# Nicotine

Organism: Homo sapiens
Source: Enrichr library PhenGenI Association 2021
Set type: genes mapped to variants associated with a trait
Resource: https://www.ncbi.nlm.nih.gov/gap/phegeni

Genes (11):
CYP2A6 CYP2A7P1 CYP2A7 CYP2F2P CYP2G2P CYP2G1P CYP2B7P SEM1 RPS2P33 TSPYL5 CYP2T1P
